# GOBP_TROPHOBLAST_CELL_MIGRATION

Organism: Mus musculus
Source: MSigDB 2026.2.Mm, GO biological process

trophoblast cell migration

Members (24):
Apela Ago2 Acvr1c Arhgdib Nodal Vegfa Smad3 Syde1 Fbn2 Timp1 Ythdf3 Calr Smad2 Mstn Gab3 C1qbp Acvr1b Smurf2 Mmp12 Itgb4 Mmp2 Acvr2b Tgfbr1 Gja1

Exact source: GO:0061450
